Organism: Xenopus tropicalis
Source: Gene Ontology annotations
Aspect: biological process
Further genes annotated only to more specific terms: 1817
Evidence codes: IMP mutant phenotype

Genes annotated directly (1):
- ctnnd1 (catenin delta 1): acts upstream of or within, IMP (results in development of mouth) PMID:32196547

GO term: anatomical structure development
The biological process whose specific outcome is the progression of an anatomical structure from an initial condition to its mature state. This process begins with the formation of the structure and ends with the mature structure, whatever form that may be including its natural destruction. An anatomical structure is any biological entity that occupies space and is distinguished from its surroundings. Anatomical structures can be macroscopic such as a carpel, or microscopic such as an acrosome.
Identifier: GO:0048856
Synonyms: development of an anatomical structure
Parent terms: is a developmental process
Child terms with annotated genes: multicellular organism development (1427); anatomical structure morphogenesis (769); tissue development (383); dendrite development (14); regeneration (7); glomerular basement membrane development (2); tube development (113); cell development (603); reproductive structure development (11); system development (1224); dendritic spine development (2); anatomical structure maturation (19); ectodermal placode development (3); animal gross anatomical part developmental process (1477); apoptotic process involved in development (4)
